Organism: Mus musculus
Source: MSigDB 2026.2.Mm, GO biological process

Members (8):
Cda Cdk1 Dck Dpyd Dtymk Fzr1 Tk1 Tk2

Set: GOBP_PYRIMIDINE_DEOXYRIBONUCLEOSIDE_METABOLIC_PROCESS
pyrimidine deoxyribonucleoside metabolic process
Exact source: GO:0046125
